# No.10

Organism: Homo sapiens
Source: Enrichr library DepMap CRISPR GeneDependency CellLines 2023
Set type: genes whose CRISPR knockout reduces the fitness of a cancer cell line
Resource: https://depmap.org/

Genes (419):
TYRO3, PARN, ICE2, PNISR, ADAMTSL5, CHTF8, COA7, INTS14, RRAGC, INHBE, FOXM1, EPOP, DSCC1, CTDNEP1, SLX9, TSFM, HAPSTR1, MIOS, ATP5PF, PHF12, UFC1, PLEKHM1, SOX4, TNPO1, FBXL19,
ALG5, ZEB2, MRPL18, ODR4, ACOX1, HID1, THAP5, MBTPS2, RPUSD3, ABHD17A, RPL35A, PPIP5K2, DDX19A, CITED2, LCE2C, CUL2, ZFX, COIL, SVBP, DAP, ELOF1, EGLN1, YEATS2, MED10, H2AC7,
SOCS3, RPL13A, DPH1, MRPL47, EIF4ENIF1, WDR26, UBIAD1, COPS7A, FAM50A, RTRAF, HSD3B7, ELF2, GCSH, RCC1L, POLR3D, H2AC8, MRE11, UBC, POLR1G, NPM1, TXNRD1, EEF1A1, GLRX, TRAPPC13, NDUFB1,
PTK2, AK2, MRPL44, EXOC4, CCDC144A, FANCI, TUBB2B, STARD7, PC, MUC20, ASH2L, RPL6, ANKRD11, MRPL9, RDM1, COQ2, CWC25, ORC3, PTCD1, SLC29A2, VPS29, LAMTOR4, CCDC137, ADH5, RAF1,
ZNF468, RPL23A, NSUN4, SSX5, RMND1, NSMCE2, SPAG5, INPP5K, TRAPPC2L, HMGN4, ZFP36L1, SCGB2A1, WDR48, SEC62, SPRR1B, RPRD2, KCTD10, RFC1, UBE2G2, XRCC2, E2F3, RRN3, RNF11, KLF16, EIF5B,
KRTAP21-2, MIB1, MYO1H, VPS39, TSC22D2, H1-2, ARHGAP11A, UTP14A, MRPS17, WARS2, EFR3A, EXOC8, KRTAP4-9, INS, MRPL16, RPL15, CROCC, EEF1E1, CIRSR, KRTAP9-6, RANBP9, LST1, KIAA1143, ARID2, RPL36A,
SLF2, KRTAP5-3, LIMD2, ATP5ME, STRIP1, ARPP19, LCE1F, B3GAT3, MRM1, DUSP22, VPS4A, DEFB115, USP1, TSEN34, CXCL2, UFL1, SETD5, MRPL19, LAMTOR1, NAA30, RPP25L, HAP1, GOT2, HNRNPA1, IGFBP1,
CXXC1, HEMK2, CLUH, UQCRB, NDUFA13, FARS2, TAF1D, PGBDF, TADA2A, COX6A2, PDCD5, MRPL50, RNF212B, PTMS, METTL5, WDR36, SCG5, WDR73, LIG1, MCPH1, UBE4B, EIF5AL1, RPSA, PICALM, EAF1,
LGALS9, CMC1, CD276, HJV, AP1S2, KRTAP17-1, ITGB5, ATMIN, CDK5RAP3, LEMD2, RPUSD4, KRTAP5-1, KRTAP19-7, NDUFAF2, TMEM14B, PQBP1, KIFC1, DHX35, GLRX3, HSD17B12, KRTAP21-1, UBA5, GCN1, IMMT, GPATCH1,
PRORP, UBE2O, ITGAV, ESCO2, UFM1, LSM14A, MCMBP, MED7, RPS10, TMEM216, RPL21, VPS16, CDCA3, REV3L, CHTF18, DNLZ, PRRC2A, UNC50, H3-4, UBE2S, GOLT1B, PEX1, RELA, BET1, RPS2,
C19orf25, PRKRIP1, MON2, PRCC, PIGH, VPS54, SUZ12, MTRF1L, PTPN12, EMC4, UQCRQ, FAF2, ALG10B, IER3IP1, ZZZ3, DNAJB6, GRAP, BECN1, RSAD1, MIMS1, ARHGEF12, TMEM41B, TEPSIN, TEN1, LARS2,
AP3M1, DPY30, ATXN10, DIDO1, SHLD2, EIF1AY, CYC1, ZNF236, S100A11, ZNF273, NGLY1, FBXO7, BRD2, YWHAZ, LCE1B, TIPRL, COX5B, JMJD6, DHX30, DERL2, SLC16A1, DPM3, TLCD1, IKBKB, CBX1,
ZNF730, ORAI3, KRTAP10-9, RHOA, CD2BP2, CCNE1, PNKP, WAC, CITED4, NDUFA10, KHDRBS1, CDYL, UQCR11, ELAVL1, CS, ATP5MG, SIGLEC11, C1orf122, GLRX5, IWS1, RNF40, AKR1B15, ZNF322, ZNF593, ARMC5,
RHOF, NACA2, CERS2, NAA35, PITRM1, SOWAHC, AQP7, BRD7, CDC25B, ADAT3, FANCD2, MRPL12, LCE3A, IKBKG, MRPL17, MRPL40, UBE2V1, KDM8, RNF31, KPNA4, WDR70, DCP2, PEX10, DARS2, SERINC4,
EXOC2, LDLR, PDCL3, UQCC3, CDC42SE1, NCOA4, SMG1, NDUFB5, BAP1, PRKAR1A, COX6B1, C9orf78, BRI3, MRPL58, PRDM10, INTS10, LENG8, SPMAP1, BRAT1, SMURF2, RAB15, TEKT4, MRPL28, FLCN, MRPS26,
ALDOC, MICOS10, SNRPD3, TERF2IP, POLE4, E2F1, JUN, NUDT17, H3C7, S100A14, FCGR1A, MTFMT, PTBP1, GPI, LENG1, ARID4B, BCL10, MEN1, KRT8, ZFC3H1, DDA1, POT1, HSBP1, INTS13, SUPT7L,
HNRNPF, PEX11B, CHUK, KIF18B, PTTG1, CTBP2, MRPS35, RPL7L1, ANKRD65, SLC25A38, TOR2A, HIGD2A, NDUFC1, ANKRD36, INTS4, BMF, INTS15, MAP3K7, NME2
